DNA-methyltransferase activity (GO:0009008)
Mus musculus, miEAA, GO Annotations indirect mature

microRNAs (4):
mmu-miR-152-3p, mmu-miR-148a-3p, mmu-miR-126a-3p, mmu-miR-148b-3p
